dodecanoic acid
Homo sapiens, DrugCentral

Targets (5):
- FFAR1 (free fatty acid receptor 1): pEC50 6.12; gpcr
- PPARD (peroxisome proliferator activated receptor delta): pIC50 4.52; nuclear hormone receptor
- PPARA (peroxisome proliferator activated receptor alpha): pIC50 4.52; nuclear hormone receptor
- PPARG (peroxisome proliferator activated receptor gamma): pIC50 4.52; nuclear hormone receptor
- GPR84 (G protein-coupled receptor 84): agonist; pEC50 5.05; gpcr
